Organism: Homo sapiens
Source: KEA3, GTEx.coexp library
Content: genes co-expressed with the kinase across GTEx samples

Co-expressed genes (300):
DPY19L2P2, CCDC180, B9D1, IQUB, PRRC2A, MOV10L1, STAG3, FAM53A, SLC25A31, DRC5, RBMXL2, SPINK2, KRABD1, TBL2, TTC12, AGBL2, CFAP99, TDRD12, COX6B2, RAD17, LMBR1L, HSF2BP, PHKG2, STPG3, FBF1,
CCDC172, CRAMP1, IFT88, SMC1B, HDAC6, KDM4D, DNALI1, PCSK4, GLB1L, PIH1D2, PPP6R2, DNHD1, DNAI1, PILRB, LEF1-AS1, DMRTB1, DBF4B, ZNF607, EXD1, PHC1, AP3D1, C9orf43, ZNF599, CCDC57, CCDC158,
FBXO15, CCDC181, IQCH, PFN4, LEKR1, SNX14, CLBA1, TEX15, TEX14, LINC00930, IFT74, TSC2, DHX30, STK31, CIBAR1, PJVK, NUP188, WDR93, TRIM28, RBM46, IHO1, INTS1, HNRNPA2B1, IFT140, CPSF1,
ATXN2L, KCTD19, GOLGA2P5, TP53BP1, PPM1G, CFAP251, ANKRD42, CFAP206, CEP43, STKLD1, MAJIN, LINC00174, BRD2, SPATA20, FER1L5, LCA5L, DOT1L, NPAP1, ZPBP2, HDGFL1, QRICH2, IFT57, TDRD5, KRT18P55, CDK5RAP3,
JHY, IQCC, ZPBP, SPATA22, EP400P1, SLC25A3P1, EID3, TSNAXIP1, PHF1, KLHDC9, AP4M1, WDR87, C5orf47, CEP162, FAM227A, LZTFL1, FKBP6, TTC21A, IFT172, PRAME, CCDC74B, INTS3, CCDC24, DYNC2I2, MBD1,
LRRC37A3, DRC10, DNAH14, SLC6A16, BRD8, ADAD2, POMT1, HSF5, POM121L2, PHF7, SPATA33, CFAP43, ISYNA1, TDRG1, DALRD3, RIBC1, LRRC56, YBX2, GSTM3, TCAM1P, RFX1, SPATA7, LRRC27, LRRC36, ZSWIM8,
LINC00567, CCDC157, MFSD6L, SRRT, PTDSS2, ZCCHC14, ZC3H14, TSGA10, AXDND1, WDR6, CCDC110, LINC00865, MARCHF10, DXO, SUGP2, TERB1, CENPS, DMRTC2, POLI, STK11IP, SPACA9, SYCP3, GGA1, WDR97, DSCR8,
ZNF546, CCDC154, SAMD15, ABCA17P, TTC23L, SYCP2, LINC02901, OSCP1, ZNF541, PARP6, ALMS1, CCER1, ODAD4, C19orf44, SYCE1, TDRD6, SZT2, LINC00837, DNAAF8, SRRM2-AS1, SF3B2, SLC9C2, TKTL2, LRCH4, DMRT1,
SUPT5H, BAG6, POLR1HASP, PWRN1, LIN28B, ODAD2, CEP164, PHF8, MDH1B, MEIOB, CCDC188, KDM1A, ASZ1, RANBP17, ZNF518A, TRIM66, IQCN, AK8, LRWD1, CCDC191, SYNGR4, FANK1, PABPN1, POMT2, CCHCR1,
CFAP44, AGBL5, TDRD10, ARHGEF11, GDPD4, EFCAB6, DAZL, ZCWPW1, DNAI7, RNF17, GPR137, RING1, ODF2, HORMAD2, DNAJC5G, MROH7, ZNF473, PAN2, ZMYND10, RSPH6A, CFAP298, CDK20, SNAPC4, ZNF19, TSPYL6,
SYCP1, MEX3B, CCDC87, CMTR1, FBRS, TEKT2, PIWIL1, MORC1, CFAP221, DEUP1, MDC1, LINC01606, DCAF4L2, NUP210L, TESMIN, GPR135, SCAND3, IFT122, NR6A1, LRTOMT, SHCBP1L, TTLL6, C20orf96, MARCHF11, LMLN,
CATSPERE, ZFHX2, PIGQ, DNAL4, SAYSD1, STK33, SPDYA, SPAG6, CCDC74A, DDX4, SYMPK, EFHC1, WDR90, PRR23A, ZC2HC1C, C1orf56, PROSER3, CNTROB, SPPL2B, MAEL, CCDC40, MOK, LINC01206, KASH5, CFAP91

Kinase: STK36 (serine/threonine kinase 36)
